# intracellular cyclic nucleotide activated cation channel complex

Organism: Sus scrofa
Source: Gene Ontology annotations
Aspect: cellular component
Evidence codes: IBA biological aspect of ancestor; IEA electronic annotation

A protein complex that forms a transmembrane channel through which cations ions may pass in response to an intracellular cyclic nucleotide binding to the channel complex or one of its constituent parts.

Genes annotated directly (5):
- CNGA2 (cyclic nucleotide gated channel subunit alpha 2): part of, IBA
- CNGA3 (cyclic nucleotide gated channel subunit alpha 3): part of, IBA; IEA
- CNGA4 (cyclic nucleotide gated channel subunit alpha 4): part of, IBA
- CNGB1 (cyclic nucleotide gated channel subunit beta 1): part of, IBA
- CNGB3 (cyclic nucleotide gated channel subunit beta 3): part of, IBA; IEA

Identifier: GO:0017071
Parent terms: is a cation channel complex
